Curated gene-disease associations, Comparative Toxicogenomics Database
Organism: Homo sapiens

Amyotrophic Lateral Sclerosis 9: ANG (OMIM 611895)
Anaplasia: CA9 (PMID 19808899); HIF1A (PMID 19808899)
Anauxetic dysplasia: POP1 (OMIM 617396); RMRP (OMIM 607095)
Andersen Syndrome: KCNJ2 (PMID 17399643, 19931173)
Androgen-Insensitivity Syndrome: AR (PMID 1303262, 8281139)
Anemia, Diamond-Blackfan: RPS17 (PMID 17647292); RPS19 (OMIM 105650)
Anemia, Diamond-Blackfan, 3: RPS24 (OMIM 610629)
Anemia, Hemolytic, Autoimmune: SLC14A1 (PMID 6427987)
Anemia, Hemolytic, Congenital: RHCE (PMID 9657769); RHD (PMID 9657769)
Anemia, Hemolytic, Congenital Nonspherocytic: G6PD (PMID 10666231, 4125296); NT5C3A (PMID 16672222); TPI1 (PMID 8503454)
Anemia, Hypochromic Microcytic, With Iron Overload: SLC11A2 (OMIM 206100); STEAP3 (OMIM 615234)
Anemia, Hypoplastic, Congenital: CAD (PMID 38827); UMPS (PMID 38827)
Anemia, Macrocytic: APC (PMID 27725143)
Anemia, Neonatal: SPTB (PMID 9005995)
Anemia, Refractory: TNF (PMID 10870480)
Anemia, Sideroblastic, Pyridoxine-Refractory, Autosomal Recessive: GLRX5 (OMIM 616860); SLC25A38 (OMIM 205950)
Anemia, hypochromic microcytic: IRX5 (PMID 22581230); TF (PMID 11110675)
Anemia, sideroblastic spinocerebellar ataxia: ABCB7 (PMID 21326867)
Anencephaly: THAS (PMID 4039891); TRIM36 (OMIM 206500)
Aneurysm: IL6 (PMID 34796763); MMP1 (PMID 21742783)
Angelman Syndrome: CDKL5 (PMID 19241098); GABRB3 (PMID 15878204); UBE3A (PMID 15878204)
Angina Pectoris: AVP (PMID 11128043, 11791009); PLAU (PMID 1730212)
Angina, Stable: MMP9 (PMID 20981132); TLR4 (PMID 20981132); TNF (PMID 20981132)
Angina, Unstable: CXCL8 (PMID 10660968); PAPPA (PMID 11586954); PLAU (PMID 2382605)
Angiokeratoma: GLA (PMID 19925601)
Angiopathy, Hereditary, With Nephropathy, Aneurysms, And Muscle Cramps: COL4A1 (OMIM 611773)
Aniridia cerebellar ataxia mental deficiency: ITPR1 (OMIM 206700)
Anisometropia: PTEN (PMID 9286463)
Ankylosis: ANK (PMID 32188494); FGFR2 (PMID 9605588)
Anodontia: IRX5 (PMID 22581230); LTBP3 (PMID 19344874, 25899461); MSX1 (OMIM 106600)
Anonychia congenita: RSPO4 (OMIM 206800); SOX9 (PMID 19639023)
Anophthalmia with pulmonary hypoplasia: STRA6 (PMID 17503335, 18316031)
Anophthalmos: RAX (PMID 15789424); SOX2 (PMID 21532573); STRA6 (PMID 17273977)
Anophthalmos with limb anomalies: SMOC1 (OMIM 206920)
Anovulation: NR5A2 (PMID 18628394)
Anterior Compartment Syndrome: HMOX1 (PMID 36193742)
Anterior Cruciate Ligament Injuries: CNR2 (PMID 34537380)
Anti-plasmin deficiency, congenital: SERPINF2 (OMIM 262850)
Antiphospholipid Syndrome: PPARG (PMID 28182703)
Antisocial Personality Disorder: MAOA (PMID 12161658, 18212819, 8503438)
